Organism: Homo sapiens
Source: Enrichr library PFOCR Pathways 2023
Set type: genes read from a pathway figure of a published paper
Resource: https://pfocr.wikipathways.org/

Genes (11):
- DEPTOR (DEP domain containing MTOR interacting protein)
- EIF4E (eukaryotic translation initiation factor 4E)
- IRS1 (insulin receptor substrate 1)
- MLST8 (MTOR associated protein MLST8)
- MTOR (mechanistic target of rapamycin kinase)
- PDK1 (pyruvate dehydrogenase kinase 1)
- PTEN (phosphatase and tensin homolog)
- RHEB (Ras homolog, mTORC1 binding)
- RICTOR (RPTOR independent companion of MTOR complex 2)
- RPS6 (ribosomal protein S6)
- TSC1 (TSC complex subunit 1)

Gene list: PMC7563273 F1
Study: PMC7563273
